ACF complex
Mus musculus, Gene Ontology annotations

An ISWI complex that contains an ATPase subunit of the ISWI family (SNF2H in mammals, Isw2 in S. cerevisiae), an ACF1 homolog, and generally no other subunits, though Xenopus is an exception with a third non-conserved subunit. ACF plays roles in regulation of RNA polymerase II transcription and in DNA replication and repair.

Identifier: GO:0016590
Synonyms: ATP-utilizing chromatin assembly and remodeling factor complex
Parent terms: is a ISWI-type complex
Aspect: cellular component
Evidence codes: IEA electronic annotation; ISO sequence orthology

Genes annotated directly (2):
- Smarca5 (SNF2 related chromatin remodeling ATPase 5): part of, IEA; ISO
- Baz1a (bromodomain adjacent to zinc finger domain 1A): part of, ISO
